GO term: positive regulation of type 2 immune response
Species: Mus musculus
Database: Gene Ontology annotations
Description: Any process that activates or increases the frequency, rate, or extent of a type 2 immune response.
Identifier: GO:0002830
Synonyms: up regulation of type 2 immune response; up-regulation of type 2 immune response; upregulation of type 2 immune response
Parent terms: is a regulation of type 2 immune response; is a positive regulation of immune response
Regulates: positively regulates type 2 immune response
Child terms with annotated genes: positive regulation of T-helper 2 cell differentiation (7); positive regulation of T-helper 2 cell cytokine production (9)
Aspect: biological process
Evidence codes: IBA biological aspect of ancestor; IDA direct assay; IGI genetic interaction; IMP mutant phenotype; ISO sequence orthology; ISS sequence or structural similarity; NAS non-traceable author statement

Genes annotated directly (7):
- Cd74 (CD74 antigen (invariant polypeptide of major histocompatibility complex, class II antigen-associated)): involved in, IMP PMID:11823488; IBA
- Clcf1 (cardiotrophin-like cytokine factor 1): involved in, NAS PMID:12023368
- Ido1 (indoleamine 2,3-dioxygenase 1): acts upstream of or within, IMP PMID:18436652
- Il33 (interleukin 33): acts upstream of or within, IDA (positively regulates type 2 immune response) PMID:23630360 | involved in, IGI with Apoe PMID:18268038
- Nlrp3 (NLR family, pyrin domain containing 3): involved in, IMP PMID:26098997
- Nod2 (nucleotide-binding oligomerization domain containing 2): involved in, ISS; ISO
- Tnfsf4 (tumor necrosis factor (ligand) superfamily, member 4): involved in, IMP PMID:12496423; IMP PMID:17785785; IDA PMID:18354165

Further genes annotated to more specific terms (11):
Rara, Il4, Il6, Xcl1, Il18, Rsad2, Cd81, Dennd1b, Gata3, Prkcz, Il4ra
